Transcription factor: MNT (MAX network transcriptional repressor)
Species: Homo sapiens
Database: ChEA3 tissue library, osteoblast
Content: genes co-expressed with the factor in samples of this tissue

Co-expressed genes (300):
TMEM198B, RP11-5A19.5, PLA2G6, HDAC7, MOB3C, BCL6, CRTC1, HSF4, SH2B1, BCL3, ARSA, MST1, SYNGAP1, CALCOCO1, JUNB, CBLN3, MST1P2, HDAC10, R3HDM2, TNRC18, CAPN3, CROCC, TTLL3, IDUA, FHIP2B,
TEN1-CDK3, MTMR9LP, MIDN, CLSTN3, CLIP3, TEPSIN, ANKRD24, NPDC1, PER1, PHYKPL, PRPF40B, AP000347.4, SAMD4B, STX16, DMWD, NISCH, ZFP36L2, AHSA2P, ATG16L2, RP11-958N24.1, D2HGDH, AP1G2, TUBGCP6, ZNF862, U2AF1L4,
WASH7P, BICRA, RAB11FIP3, SPPL2B, RHBDF1, FAM193B, CLDN15, TESK1, ZBTB7A, LCAT, LPIN3, NSUN5P1, TNS2, PHLDB1, LENG8, ZNF276, STK36, LPAR2, GIGYF1, ZFTRAF1, STAT6, TMEM259, ENGASE, CCNL1, EML3,
AKAP17A, CLK2, TRIM8, SGSH, PLXNB2, ZFP36, ADHFE1, GDPD5, TMEM80, KHNYN, VPS9D1, FBXL8, ZDHHC8, SDF4, ATF6B, KMT2B, SLC27A3, CSF1, KIFC2, NFATC4, MFGE8, PCED1A, TNFRSF1A, CATSPERH, LRP10,
SIX5, CD248, CCNL2, GGT7, GLI4, ZNF783, SLC26A10P, ZFP36L1, MAU2, PNPLA2, TMEM129, GDPD3, LTBP3, RPL32P3, PLEKHH3, ACIN1, PLA2G4B, AGAP5, TRIOBP, SEC31B, MROH6, LDLRAD2, EZH1, LAMB2, SRSF5,
POM121L9P, CNOT12, GSTK1, TRIM56, YPEL3, CTSA, SPIN2A, DTX3, IKBKB, CDK10, LRRC75B, SKOR1, MBD6, CSAD, MAN2B1, ULK1, TBKBP1, CTF1, RP11-1212A22.1, ZSWIM8, SLC35E2B, NUMBL, TOB2, ZER1, DMPK,
ADAMTS13, TMEM198, CCDC159, PBX2, CHKB, ACAP3, CYBC1, FAM43A, FAM229A, GGTLC4P, TRPV1, AP000347.2, MAMDC4, SAFB2, TRIM66, RSRP1, ANKRD13D, TMEM8B, RNF44, TMEM175, EDA2R, PODNL1, CTD-2021A8.2, MEGF8, TMEM94,
GAA, NPR2, SMPD3, SNRNP70, SRRM2, RP11-274B21.3, PIP5K1C, UCN, VPS39, SETD1B, PRRT2, ABTB1, TBC1D17, ZNF865, CCDC57, WASH6P, AVIL, TCIRG1, VASN, MICALL2, AC004985.12, MAN2B2, MTHFSD, LTBR, P2RY11,
RP4-583P15.15, TAF1C, WDTC1, TMEM63A, CLASRP, CHKB-CPT1B, INTS3, KCNIP2, GNPTG, ZNF767P, SLC26A6, SSH3, SLC26A11, NPIPB5, VAMP1, ARMH1, ECHDC2, GPR153, MAP3K12, ARHGEF25, RP11-574K11.31, RBPMS, PNPLA7, UBE3B, STAG3L2,
MIB2, NLGN2, MEF2D, GFOD3P, CBX7, WASH2P, CDK5RAP3, MAN2C1, GSDMB, CBARP, ADCY4, OS9, MINK1, MRNIP, HEMK1, AGAP6, AJM1, SELENON, MAST3, SLC45A1, NPEPL1, RGL3, CICP14, HOOK2, GRIPAP1,
SIRT3, NEK9, FHIP1B, TBC1D3L, YJEFN3, GPR137, LIME1, ZNF316, RP5-966M1.6, MAPK8IP3, LZTR1, CH17-472G23.4, KDM2A, CD81, CEL, FBLN5, PLXND1, CYP2D7, TGM2, IRX2-DT, CPT1B, MLLT6, ATN1, SLC12A4, ACAD10,
PHKA2, MTSS2, HSBP1L1, MZF1, SBNO2, TAPBP, IRF2BPL, PKD1P1, YJU2B, FLYWCH1, PAQR6, LRFN3, SLC38A10, ZBTB22, B3GNT9, DRD4, RECQL5, RP4-800G7.2, NUCB1, BTBD19, SLC12A9, GPR173, C1RL, C1QTNF12, TMUB2
